# Plasmacytoid dendritic cell, Peripheral blood

Organism: Homo sapiens
Source: CellMarker 2.0
Tissue: Peripheral blood
Condition: normal

Marker genes (2):
- IL3RA (interleukin 3 receptor subunit alpha): reported as CD123; single-cell sequencing (PMID 29361178)
- GZMB (granzyme B): single-cell sequencing (PMID 29361178)

Cell Ontology: CL:0000784
Papers: dropClust: efficient clustering of ultra-large scRNA-seq data. Nucleic acids research 2018 (PMID 29361178)
